# MP:0010984 abnormal metanephric mesenchyme morphology

Organism: Mus musculus
Source: Enrichr library MGI Mammalian Phenotype 2017
Set type: genes associated with a phenotype

Genes (18):
- Ret (ret proto-oncogene)
- Amer1 (APC membrane recruitment 1)
- Gdnf (glial cell line derived neurotrophic factor)
- Cdh4 (cadherin 4)
- Osr1 (odd-skipped related transcription factor 1)
- Bcl2 (B cell leukemia/lymphoma 2)
- Bmp4 (bone morphogenetic protein 4)
- Emx2 (empty spiracles homeobox 2)
- Pbx1 (pre B cell leukemia homeobox 1)
- Fras1 (Fraser extracellular matrix complex subunit 1)
- Grem1 (gremlin 1, DAN family BMP antagonist)
- Trps1 (transcriptional repressor GATA binding 1)
- Pax2 (paired box 2)
- Lgr4 (leucine-rich repeat-containing G protein-coupled receptor 4)
- Sall1 (spalt like transcription factor 1)
- Foxd1 (forkhead box D1)
- Dlg1 (discs large MAGUK scaffold protein 1)
- Fgfrl1 (fibroblast growth factor receptor-like 1)
